Cell type: Conventional dendritic cell 1(cDC1), Skin, Melanoma
Species: Homo sapiens
Database: CellMarker 2.0
Papers: Functional heterogeneity of lymphocytic patterns in primary melanoma dissected through single-cell multiplexing. eLife 2020 (PMID 32057296)
Tissue: Skin
Condition: Melanoma

Marker genes (3):
- IRF8 (interferon regulatory factor 8): experiment (PMID 32057296)
- THBD (thrombomodulin): reported as CD141; experiment (PMID 32057296)
- CD4 (CD4 molecule): experiment (PMID 32057296)
